negative regulation of intracellular signal transduction
Xenopus laevis, Gene Ontology annotations

Any process that stops, prevents or reduces the frequency, rate or extent of intracellular signal transduction.

Identifier: GO:1902532
Synonyms: down regulation of intracellular signal transduction; down regulation of intracellular signaling chain; down-regulation of intracellular signal transduction; down-regulation of intracellular signaling chain; downregulation of intracellular signal transduction; downregulation of intracellular signaling chain
Parent terms: is a negative regulation of signal transduction; is a regulation of intracellular signal transduction
Regulates: negatively regulates intracellular signal transduction
Child terms with annotated genes: negative regulation of TOR signaling (23); negative regulation of intracellular steroid hormone receptor signaling pathway (1); negative regulation of hippo signaling (1); negative regulation of cytoplasmic pattern recognition receptor signaling pathway (5); negative regulation of canonical NF-kappaB signal transduction (10); negative regulation of MAPK cascade (8); negative regulation of small GTPase mediated signal transduction (10); negative regulation of phosphatidylinositol 3-kinase/protein kinase B signal transduction (2); negative regulation of SMAD protein signal transduction (1); negative regulation of endoplasmic reticulum unfolded protein response (3); negative regulation of signal transduction by p53 class mediator (4); negative regulation of SREBP signaling pathway (1); negative regulation of intrinsic apoptotic signaling pathway (6)
Aspect: biological process
Evidence codes: IEA electronic annotation

Genes annotated directly: acts upstream of or within, IEA (6):
- spred1.L (sprouty related, EVH1 domain containing 1 L homeolog)
- spred3.L (sprouty related, EVH1 domain containing 3 L homeolog)
- wfs1.L (Wolfram syndrome 1 (wolframin) L homeolog)
- spred2.L (sprouty related, EVH1 domain containing 2 L homeolog)
- spred3.S (sprouty related, EVH1 domain containing 3 S homeolog)
- spred2.S (sprouty related, EVH1 domain containing 2 S homeolog)

Further genes annotated to more specific terms (70):
tbk1l.S, tmem127.S, tbk1l.L, insig2.L, tank.L, deptorl.S, tcf21.L, prmt2.L, rasa3.L, rasal1.L, sh3bp4.L, atm.L, nprl2.S, nfkbil1.L, rasa4.S, sike1.L, cul3.S, pmepa1.L, triap1.S, rasa2.L, hspa5.L, tbc1d7.L, castor2.S, cptp.L, sesn3.L,
nkiras1.S, dusp1.S, taf3.S, castor1.L, abhd8.L, dusp10.S, sesn2.L, csnk1a1.L, rnf152.S, atad3a.L, gpatch3.L, kics2.L, rasa3.S, sh3bp4.S, tmem127.L, dact1.L, usp10.L, dusp10.L, tank.S, usp10.S, hyou1.L, hapstr1.S, dusp1.L, castor2.L, nkiras2.L,
aida.S, sesn3.S, akt1s1.L, tsc2.L, sesn1.L, pten.L, rnf152.L, flcn.S, aida.L, rasa4.L, nprl3.L, tnfaip1.L, akt1s1.S, hyou1.S, spsb3.L, triap1.L, cul3.L, syvn1.S, atad3a.S, syvn1.L
